GO term: integrin alpha9-beta1 complex
Species: Rattus norvegicus
Database: Gene Ontology annotations
Description: An integrin complex that comprises one alpha9 subunit and one beta1 subunit.
Identifier: GO:0034679
Synonyms: alpha9-beta1 integrin complex
Parent terms: is a integrin complex
Aspect: cellular component
Evidence codes: IBA biological aspect of ancestor; IDA direct assay; IEA electronic annotation; ISO sequence orthology

Genes annotated directly (2):
- Itgb1 (integrin subunit beta 1): part of, IDA PMID:8020590; IEA; ISO
- Itga9 (integrin subunit alpha 9): part of, IDA PMID:8020590; IBA; IEA; ISO
